# regulation of mitotic sister chromatid separation

Organism: Gallus gallus
Source: Gene Ontology annotations
Aspect: biological process
Evidence codes: IEA electronic annotation

Any process that modulates the frequency, rate or extent of mitotic sister chromatid separation. Mitotic sister chromatid separation is the process in which sister chromatids are physically detached from each other during mitosis.

Genes annotated directly (1):
- TPR (translocated promoter region, nuclear basket protein): involved in, IEA

Further genes annotated to more specific terms (35):
ZW10, BUB1B, LCMT1, ANAPC7, XRCC3, ZNF207, PRPF4B, MAD2L1BP, MAD2L1, CDC16, FBXO5, SPDL1, RAD21, MAD1L1, KNTC1, GEN1, USP44, TEX14, ANAPC5, CDK5RAP2, DYNC1LI1, CUL3, GSG2, TTK, ZWILCH,
NSMCE2, SKA3, CDC23, NDC80, PLK1, KLHL22, BUB1, ATM, RB1, TRIP13

Identifier: GO:0010965
Parent terms: is a regulation of chromosome separation
Regulates: regulates mitotic sister chromatid separation
Child terms with annotated genes: regulation of mitotic cell cycle spindle assembly checkpoint (12); positive regulation of mitotic sister chromatid separation (10); negative regulation of mitotic sister chromatid separation (20)
